Gene list: ATPase P cat C
Species: Homo sapiens
Database: Enrichr library Pfam InterPro Domains
Set type: genes whose proteins contain a domain or belong to a family
Resource: ftp://ftp.ebi.ac.uk/pub/databases/interpro/

Genes (14):
ATP12A, ATP1A1, ATP1A2, ATP1A3, ATP1A4, ATP2A1, ATP2A2, ATP2A3, ATP2B1, ATP2B2, ATP2B3, ATP2C1, ATP4A, IPR006068
